Structure: ABarappp
Species: Caenorhabditis elegans
Database: WormBase anatomy annotations
Description: embryonic cell
Identifier: WBbt:0006524
Parent terms: is a embryonic cell

Genes expressed here (5):
- cnd-1 (Neurogenic differentiation factor 1): WBPaper00040986; WBPaper00031983
- elt-6 (Transcription factor elt-6): WBPaper00004833
- egl-18 (Putative transcription factor egl-18): WBPaper00004833
- hlh-2 (Helix-loop-helix protein hlh-2): WBPaper00002826
- hcp-3 (Histone H3-like centromeric protein hcp-3): uncertain, WBPaper00005281

Genes expressed here: WBPaper00040986 (30):
aptf-4 attf-2 B0310.2 C25D7.10 ceh-43 die-1 egl-27 eor-1 F16B12.6 gadr-1 glp-1 hlh-3 hmg-1.2 hnd-1 hsp-3 isw-1 lin-13 lsy-27 mep-1 mml-1 nfyb-1 pes-1 sdz-28 sea-1 skr-8
sma-9 swsn-7 T22C8.3 tbx-38 ZK185.1
